# SARS coronavirus 3C-like proteinase (gene: orf1ab)

Organism: Homo sapiens
Source: Enrichr library Virus-Host PPI P-HIPSTer 2020
Set type: human proteins that interact, or are predicted to interact, with a virus or viral protein
Resource: http://phipster.org/

Genes (19):
ATM, BRCA1, ESR1, GRB2, ISG15, ITGA4, PABPC1, PPP2R1A, SRC, STAT1, STAT3, UBB, UBC, YWHAB, YWHAE, YWHAG, YWHAH, YWHAQ, YWHAZ
